GO term: inositol bisphosphate phosphatase activity
Species: Mus musculus
Database: Gene Ontology annotations
Description: Catalysis of the reaction: myo-inositol bisphosphate + H2O = myo-inositol phosphate + phosphate.
Identifier: GO:0016312
Parent terms: is a inositol phosphate phosphatase activity
Child terms with annotated genes: inositol-1,4-bisphosphate 1-phosphatase activity (2); inositol-4,5-bisphosphate 5-phosphatase activity (1); inositol-3,4-bisphosphate 4-phosphatase activity (2)
Aspect: molecular function
Evidence codes: EXP inferred from experiment; IBA biological aspect of ancestor; IEA electronic annotation; IMP mutant phenotype; ISO sequence orthology; ISS sequence or structural similarity

Genes annotated directly (3):
- Inpp5k (inositol polyphosphate 5-phosphatase K): enables, IMP PMID:19250614; ISS; IBA; IEA; 2 more
- Mtmr7 (myotubularin related protein 7): enables, EXP PMID:12890864; IEA
- Minpp1 (multiple inositol polyphosphate histidine phosphatase 1): enables, ISS; IEA; ISO

Further genes annotated to more specific terms (5):
Bpnt1, Inpp1, Inpp4a, Inpp4b, Inpp5d
